# Ebf1 (early B cell factor 1)

Organism: Mus musculus
Source: ChIP-Atlas target genes
Method: ChIP-seq peaks within 1 kb of the transcription start site, averaged over public experiments; at most 1,000 genes are listed

Genes ranked by mean peak score (1000):
Rtca, Mphosph8, Trim25, Septin2, Hdlbp, Arap1, Wdr93, Pex11a, Irgc, Smpd3, Hip1r, Slc17a9, Cdc42ep3, Ell3, Ppm1f, Tor4a, Amz2, Mterf2, Ucp2, Rabif, Igll1, Pck2, Hnrnph1, Mesd, Septin9,
Hpca, Atg4d, Pold4, Ppm1a, Paip2, Rinl, Aktip, Mzb1, Topbp1, Ppp1r16b, Pigv, Vps26a, Ablim1, Pik3ap1, Pik3c2a, Rab5a, Clcn7, Dnase2a, Tmed2, Morc3, Dhrs3, Tlnrd1, Sde2, Cdkl4, Gngt2,
Abi3, Copg2, Acp6, Fignl1, Cd40, Gfi1b, Il27ra, Dusp2, Cdt1, Zdhhc12, Sec24a, Cd79b, Sdc4, Rgl1, Arpc5, Mrps15, Eif2b2, Cdc5l, Pold1, Tnrc6c, Wapl, Faap20, Nbeal1, A430005L14Rik, Ppp1r12c,
Abcg1, Hectd4, Tex44, Sfpq, Ube2q1, Cdkl1, Cd79a, Clic5, Tada3, Arpc4, Dok3, Reep6, Pcsk4, Tut4, Zswim3, Acot8, Neil1, Ppp1r18, Vsir, Klhl24, Flywch1, Tcf7, Mark2, BC028528, Dhx33,
Niban3, Ezr, Kmt5c, Tcf25, Selplg, Cdh23, 9930111J21Rik2, Shisa5, Mzf1, Fus, Psma1, Hdac10, Rpl23a, Setdb2, Gm45935, Cab39l, Hnf1b, Babam1, Steap3, Mapk1, F2r, Cmtm7, Rnaseh2a, Plcg2, Snupn,
Setx, Zfat, Top2b, Cyp2d22, Gm5165, Cdk9, 9930111J21Rik1, Cercam, Wbp11, BC049715, Rps11, A630001G21Rik, Nsun5, Cmah, Ccdc171, Pou2af1, Ubn1, Glyr1, Rmi1, Hnrnpk, Snx3, Smim14, Cd22, Kif20a, Brd8,
Twf2, C1qtnf6, Nr1d1, Rpl13a, Mta3, Prkrip1, Ckap2l, Cdk19, Vps8, Exoc5, Ap5m1, Plekhg2, Rac2, Neu1, Adora2a, Dll1, Limk1, Gbe1, Mthfr, Clcn6, Pakap, Cxxc5, Ncoa3, Upf3b, Id2,
Capzb, Letmd1, Nsmce4a, Zbtb35, Fam110a, Rhoq, Ceacam1, Trappc2b, Wdhd1, Socs4, Mrps33, Sacs, Tnfrsf9, Tmem40, Suox, Hinfp, Rnaseh2b, 2510009E07Rik, Trim16, Stat1, Cycs, Pcgf1, Atr, 1700065D16Rik, Hspa5,
Il17ra, Ncf4, Hivep2, Vcl, S100a3, Angptl4, Syne3, Nudt18, Mtap, Il4i1, Pim1, Itga4, Ugt1a6a, Wiz, Abtb1, Ubxn1, Tfr2, Rassf4, Lrrn4, Polr1d, Lnx2, Lin52, Aldh6a1, Cyp1a1, 1700003F12Rik,
Ptpn6, Rassf2, Asmt, Map4k1, Eif3k, Chst3, Ddit4, Dhrs4, Zswim2, Mad2l1bp, Dnajc13, Mmgt2, Lrrc75a, Nsun3, Ttc39b, Banp, Xrcc4, Tmem167, Dusp22, Ppp4c, Oxnad1, Dph3, Rhobtb2, Mob3a, Izumo4,
Bhlha15, Iqcc, Mib2, Pik3r2, Nfe2, Snx2, Lrrfip1, Ifna4, Wdfy4, Pnkd, Aamp, Dkk3, Retreg2, Cnppd1, Zkscan17, Apbb1, Rint1, Sppl2a, Fnbp1, Eif4e2, Slc25a37, Sltm, Zfp710, Xirp1, Timm13,
Il6st, Ubiad1, Calm3, Sfr1, Efhd1, Rara, Myo1e, Emid1, Vmo1, Phlpp1, Lman2, Pigt, Rhof, Rnpep, Fkbp7, Mrpl27, Eme1, Hnrnpa1, Fbxo46, Cbx5, Srrt, Nup62, Il4i1b, Atf5, Wnt8b,
Txnrd3, N4bp2l1, Usp6nl, Alkbh8, Fam111a, Strada, Neurl4, 2810408A11Rik, Supt5, Apobec4, Nutf2, Klf9, Slc30a5, Arfip1, Pianp, Mbd6, Ccng2, Tst, Mpst, Plcl2, Natd1, Uqcc2, Cd69, Snx25, Pbld2,
Hnrnph3, Tbx19, Jag2, Ftl1, Srd5a3, Krtap10-33, Dmxl1, Trim66, Krr1, Btbd10, Ifitm1, Ugp2, Sipa1l1, Tmed5, Ccdc18, Fundc2, Tmem245, Proser1, Nhlrc3, Irf1, Mier1, Ppp1cb, Smad6, Csgalnact1, Pkib,
Spns1, Abhd17a, Ankrd63, Msn, Nmnat3, Ogfod3, Hexd, Vps33a, Phactr4, Tac4, Sesn2, Mapk1ip1l, Hvcn1, Mmp14, Brox, Aida, Eapp, Irak3, Sh2d6, Tmem222, Cyp2w1, Gpr19, Jpt2, Cfap206, Naa50,
Atp6v1a, Arhgef7, Msantd4, Ate1, Specc1l, Ywhae, Aurkb, Ppp1r8, F9, Rtn3, Itga6, Dyrk1b, Prkcg, Xkr5, Dpep2, Osm, Arhgap25, Zdhhc13, Lratd2, Stat5b, Foxo1, Rhbdl3, Napsa, Oat, Cdcp2,
Cmip, Cmtr1, Arvcf, Ppp1r16a, Raver1, Glipr2, Midn, Gm5431, Klk4, Tmem63a, Opa3, Brd2, Tfcp2l1, Mxi1, Arl8a, Cacnb2, Ttc41, Hsp90b1, Tk1, Afmid, Osbpl1a, Iqgap3, Arhgef17, Psmc4, Trem1,
Ndfip1, Csk, Pfkfb3, Apold1, Iqsec1, Tnnt2, Zfp607b, Map3k10, Lclat1, Tle6, Arf2, Rab36, Cabp1, Tmem237, Tln1, Creb3, Tnni2, C1qtnf1, Ficd, Oasl2, Tmtc3, Cep290, Dynll2, Aig1, Npas4,
Usp46, Ubxn8, Mybpc2, Vim, Ero1b, Stat4, Opn3, Kcnq5, Klhl42, Cfap276, Btbd19, Btnl1, Acly, Elapor1, Tasor2, U2surp, Eif4ebp1, Sinhcaf, Ncdn, AU040320, Elk4, Akap10, Celf1, Dgat1, H2-DMa,
Got1, Epb41l5, Siah2, Pank3, Diablo, Abhd1, Ruvbl2, Gys1, Ints3, Ust, Sh3rf1, Ahcyl2, Tbl2, Ino80d, Alpl, Ceacam2, Rpl39, Mapkapk5, Hcls1, Zmynd10, Hbs1l, Kdm4a, Gcgr, Smc4, Ift80,
Timm17b, Pqbp1, Rragd, Zfp664, Ccdc92, Zscan22, H3c15, H3c14, H2ac19, H2ac18, Ubash3b, Psme3, Arhgap39, Bhlhe40, Mtmr14, Zcchc8, Map9, Zfp219, Akap8l, Mrgpre, Net1, Tbc1d24, Ppp1r11, Cmc2, Cenpn,
Dnaja1, Zfp407, Ndufs5, Atg16l2, Hip1, Ap2a2, Sash3, Rab8a, Meak7, Ifngr1, Mindy2, Ptpn13, Yipf5, Plec, S100a10, Dbp, Zfp629, Dynlt1f, Dynlt1c, Ubtd1, Mms19, Zfp287, Hnrnph2, Gla, Pnn,
Sapcd2, Oasl1, Cd37, Clic6, Fyn, Spry2, Trmt61a, Ncor2, Esd, Acbd7, Zfyve19, Dnajc17, Mia2, Gpr137, Bad, Rnf138, Mapk14, Agfg1, Pank2, Rps29, Tmem266, Magi3, Rsph14, Vpreb1b, Tasp1,
Dda1, Cela1, Ddx5, Cep95, Rbm48, Pex1, Nr1h2, Qrfp, Cdc20b, Pick1, Fbxo42, Ank2, Il2rb, Dscc1, Tmem65, Gng4, B3galt5, Kif23, Cat, Clgn, Bri3bp, Zap70, Map4k2, Rnf43, Isy1,
Il2rg, Tbc1d1, Plekhh3, Pdlim2, Mthfd1l, Rufy2, Zfp821, Prmt2ip, Tent5c, Hsp90aa1, Kcnk13, Atp8b3, Tex22, Ppp2r1a, Ciao2b, Dbndd2, Tut7, Atp2b2, Cd276, Gyg1, Sdccag8, Cep170, Hspa9, Zp1, Rundc3b,
Pcgf2, Dennd1c, Rchy1, Bche, Cxcr5, Slc35b2, Gbp9, Cblb, Unc119, Gm536, Tmem79, Adgrg1, Ddit3, Stim2, Tusc1, Smad9, Mreg, Lrrc42, Ift25, Plcb2, Ccdc102a, Bhlhe41, Smc6, Gen1, Zpbp,
Sun2, Stau1, Cd82, Txn1, Traip, Csnk1g2, Serpinb6b, Lig3, Hid1, Ube2n, Rab37, H2-Q9, H2-Q7, Akt2, Ehd1, Ecpas, Fbxw4, Gatd3a, Fxyd7, Sap130, Stk35, Orai3, Fut10, Tsn, Strip1,
Tbc1d23, Oas2, Rasgrp2, Irag2, Ago1, Numbl, Sit1, Dpp7, Sspn, BC051142, Slc25a10, Cbll1, Nek2, Rnf157, Stk24, Plbd2, Tfb2m, Cnst, Zfp292, Fam53c, Cibar2, Csgalnact2, Patl1, Nupr1, Pals1,
Msrb1, Cuedc1, Rfx7, Sec11c, Zfp628, Tubb4b, Kcnh3, Ninl, Stard10, Atp10d, Myom3, Actr8, Mtif2, Dag1, Lfng, Spag9, Mynn, Gsk3a, Arrdc1, Mettl6, Eaf1, Slc48a1, Sin3b, Zc2hc1a, 1700008O03Rik,
Psma6, Ociad1, Adk, Ccl25, Mis12, Derl2, Selenop, Arhgef3, Ppdpf, LTO1, H4c9, H2bc11, H2ac11, Evpl, Camk1g, Ninj1, Sap30bp, Recql5, Adsl, Tbc1d17, Akt1s1, Tgif1, Artn, Zfp365, Trim44,
Cib2, Srbd1, Atp5me, Fimp1, Vat1, Il10rb, Slc45a4, Rexo1, Bcl7c, Foxp1, Nckap1l, Tulp3, Zfp36, Plpbp, Ttpal, Stmn1, Ggta1, Nudt13, Plekhb1, Ppm1g, Pxn, Itgb7, Dixdc1, Coro6, Esyt1,
Ubqln4, Tpd52l2, N4bp2, Mcfd2, Rock2, Gm10778, Atp2a3, Gem, Slain2, Zfp667, Scrt1, Yipf1, Tmem108, Tssc4, Stxbp1, Lta, Gga1, Cwc25, Dpp9, Lyzl4, Map7d2, Tceanc, Rrm1, Zfp93, Srsf9,
Astl, Ppp1r3d, Fam217b, Pak4, Gipc3, Tmem17, Zbtb11, Lrrc8c, Ksr2, Stam, Tdp2, Acot13, Cpq, Lrp5, Pip4p1, Gprc5c, Il1r2, Prkaa1, Snrk, Clptm1l, Limk2, Plekhm1, Dync2i1, Pdcd4, Rreb1,
Stxbp2, Apc, Rnase11, Brpf1, Zfp523, H2-DMb2, Vipr1, Zkscan4, Lif, Il6ra, Flt3l, Zcchc7, Dgkz, Ppy, Tspan2, Mybl2, Fbrsl1, Cul2, Xkr7, Phf14, Coxfa4, Slc7a7, Ikzf4, Dus3l, Rab2a,
Prdm4, Dlst, Usp16, Myo1c, Pacsin1, Bcl2l12, Bcl7b, Atp1a1, Gpr37, Mtss1, 2010003K11Rik, Plxna3, Gtf3c1, Katnip, Mycl, Cdc14a, Ubr2, Elp5, Ctdnep1, Stac2, Snx5, Mgme1, Cplx2, Ppox, Leprot,
Dpy19l3, Sh3bp4, Slc25a17, Nek9, Pcsk1, Aak1, Carmil1, Sbno2, Zfp668, Zfp646, Baz2a, Acbd6, Cd2ap, Lcn6, Hyls1, Aph1c, Usp18, Cyfip2, Acaa2, BC003965, Fuca2, Bcar3, Itgb1bp1, Cpsf3, Slc46a3,
Acadl, Hspa1b, Ubxn4, Hmgcll1, Blvra, Il18, Bco2, Etv4, Pmepa1, Kctd11, Ctbp2, Ankrd2, Atp6v1g1, Trim24, Nck2, Vangl2, 2300009A05Rik, Prmt5, Aebp1, Lamtor2, Arhgef5, Invs, Erp44, Fadd, Igsf8,
Stambpl1, Zfp784, Tmem63b, Mrpl14, Wdr27, 1600012H06Rik, Prr15, Gpr107, Lrrc59, B4galt1, Tnfaip3, Usp31, Il15, Mfap2, Bpi, Kmt5a, Mul1, Chsy1, Smarcd1, Sh2d1b1, Gja4, Rraga, Exosc10, Zfp428, Gm266,
Nptxr, Spmip4, Slc35b4, Ppp1r3b, Elovl1, Eef2k, Ptdss2, Amn1, Tsc22d4, Endou, Mef2a, Cemip2, Prr14, Zfyve21, Xrcc3, Ubxn7, Sgo1, Vps18, Prkag2, Cenpw, Oxr1, Nup107, Nucks1, Ywhag, Dedd,
Usf1, Etfrf1, Dnai7, Asf1a, Zc3h4, Mier3, Zfp800, Zbtb46, Birc5, Pcolce2, Ptpn14, Golph3, Ash2l, Prpf40a, Ssc5d, Mxd1, Rubcn, Fyttd1, Zdhhc14, Vwa5b2, Sertad3, Usp53, Prpf39, Fam227b, Dtwd1
